Cell type: Plasma cell, Kidney, Renal Cell Carcinoma
Species: Homo sapiens
Database: CellMarker 2.0
Cell Ontology: CL:0000786
Papers: Single-cell transcriptomes from human kidneys reveal the cellular identity of renal tumors. Science (New York, N.Y.) 2018 (PMID 30093597)
Tissue: Kidney
Condition: Renal Cell Carcinoma

Marker genes (60):
- AC026202.3: single-cell sequencing (PMID 30093597)
- AC104699.1: single-cell sequencing (PMID 30093597)
- BRSK1 (BR serine/threonine kinase 1): single-cell sequencing (PMID 30093597)
- CD79A (CD79a molecule): single-cell sequencing (PMID 30093597)
- CPNE5 (copine 5): single-cell sequencing (PMID 30093597)
- DERL3 (derlin 3): single-cell sequencing (PMID 30093597)
- ENAM (enamelin): single-cell sequencing (PMID 30093597)
- FAM30A (family with sequence similarity 30 member A): reported as KIAA0125; single-cell sequencing (PMID 30093597)
- FCRL5 (Fc receptor like 5): single-cell sequencing (PMID 30093597)
- FKBP11 (FKBP prolyl isomerase 11): single-cell sequencing (PMID 30093597)
- IGHA1 (immunoglobulin heavy constant alpha 1): single-cell sequencing (PMID 30093597)
- IGHA2 (immunoglobulin heavy constant alpha 2 (A2m marker)): experiment (PMID 30093597); single-cell sequencing (PMID 30093597)
- IGHG1 (immunoglobulin heavy constant gamma 1 (G1m marker)): single-cell sequencing (PMID 30093597)
- IGHG2 (immunoglobulin heavy constant gamma 2 (G2m marker)): single-cell sequencing (PMID 30093597)
- IGHG3 (immunoglobulin heavy constant gamma 3 (G3m marker)): experiment (PMID 30093597); single-cell sequencing (PMID 30093597)
- IGHG4 (immunoglobulin heavy constant gamma 4 (G4m marker)): single-cell sequencing (PMID 30093597)
- IGHGP (immunoglobulin heavy constant gamma P (non-functional)): single-cell sequencing (PMID 30093597)
- IGHM (immunoglobulin heavy constant mu): single-cell sequencing (PMID 30093597)
- IGHV3-23 (immunoglobulin heavy variable 3-23): single-cell sequencing (PMID 30093597)
- IGHV3-33 (immunoglobulin heavy variable 3-33): single-cell sequencing (PMID 30093597)
- IGKC (immunoglobulin kappa constant): experiment (PMID 30093597); single-cell sequencing (PMID 30093597)
- IGKV1-12 (immunoglobulin kappa variable 1-12): single-cell sequencing (PMID 30093597)
- IGKV1-39 (immunoglobulin kappa variable 1-39): single-cell sequencing (PMID 30093597)
- IGKV3-15 (immunoglobulin kappa variable 3-15): single-cell sequencing (PMID 30093597)
- IGKV4-1 (immunoglobulin kappa variable 4-1): single-cell sequencing (PMID 30093597)
- IGLC2 (immunoglobulin lambda constant 2): single-cell sequencing (PMID 30093597)
- IGLC3 (immunoglobulin lambda constant 3 (Kern-Oz+ marker)): single-cell sequencing (PMID 30093597)
- IGLC4 (immunoglobulin lambda constant 4 (pseudogene)): single-cell sequencing (PMID 30093597)
- IGLC6 (immunoglobulin lambda constant 6): single-cell sequencing (PMID 30093597)
- IGLC7 (immunoglobulin lambda constant 7): single-cell sequencing (PMID 30093597)
- IGLL1 (immunoglobulin lambda like polypeptide 1): single-cell sequencing (PMID 30093597)
- IGLL5 (immunoglobulin lambda like polypeptide 5): single-cell sequencing (PMID 30093597)
- IGLV3-1 (immunoglobulin lambda variable 3-1): single-cell sequencing (PMID 30093597)
- IGLV3-10 (immunoglobulin lambda variable 3-10): single-cell sequencing (PMID 30093597)
- IL5RA (interleukin 5 receptor subunit alpha): single-cell sequencing (PMID 30093597)
- JCHAIN (joining chain of multimeric IgA and IgM): experiment (PMID 30093597); single-cell sequencing (PMID 30093597)
- JSRP1 (junctional sarcoplasmic reticulum protein 1): single-cell sequencing (PMID 30093597)
- KIF19 (kinesin family member 19): single-cell sequencing (PMID 30093597)
- LCN8 (lipocalin 8): single-cell sequencing (PMID 30093597)
- LINC00582 (long independently transcribed non-coding RNA 582): single-cell sequencing (PMID 30093597)
- MEI1 (meiotic double-stranded break formation protein 1): single-cell sequencing (PMID 30093597)
- MNX1-AS1 (MNX1 antisense RNA 1): single-cell sequencing (PMID 30093597)
- MUC20 (mucin 20, cell surface associated): single-cell sequencing (PMID 30093597)
- MZB1 (marginal zone B and B1 cell specific protein): experiment (PMID 30093597); single-cell sequencing (PMID 30093597)
- PARM1 (prostate androgen-regulated mucin-like protein 1): single-cell sequencing (PMID 30093597)
- PIM2 (Pim-2 proto-oncogene, serine/threonine kinase): single-cell sequencing (PMID 30093597)
- PKHD1L1 (PKHD1 like 1): single-cell sequencing (PMID 30093597)
- PNOC (prepronociceptin): single-cell sequencing (PMID 30093597)
- POU2AF1 (POU class 2 homeobox associating factor 1): single-cell sequencing (PMID 30093597)
- RP11-1070N10.3: single-cell sequencing (PMID 30093597)
- RP11-126O1.6: single-cell sequencing (PMID 30093597)
- RP11-16E12.2: single-cell sequencing (PMID 30093597)
- RP11-290F5.1: single-cell sequencing (PMID 30093597)
- RP5-887A10.1: single-cell sequencing (PMID 30093597)
- S100A8 (S100 calcium binding protein A8): single-cell sequencing (PMID 30093597)
- S100A9 (S100 calcium binding protein A9): single-cell sequencing (PMID 30093597)
- SDC1 (syndecan 1): single-cell sequencing (PMID 30093597)
- TAS1R3 (taste 1 receptor member 3): single-cell sequencing (PMID 30093597)
- TNFRSF13C (TNF receptor superfamily member 13C): single-cell sequencing (PMID 30093597)
- TNFRSF17 (TNF receptor superfamily member 17): single-cell sequencing (PMID 30093597)
